negative regulation of cartilage development (GO:0061037)
Homo sapiens, miEAA, GO Annotations indirect mature

microRNAs (4):
- hsa-miR-5580-3p
- hsa-miR-190a-3p
- hsa-miR-5011-5p
- hsa-miR-6083
